# bladder neck obstruction

Organism: Drosophila melanogaster
Source: Alliance of Genome Resources disease annotations
Evidence codes: IEA electronic annotation

Blocked urine flow through the bladder neck, the narrow internal urethral opening at the base of the URINARY BLADDER. Narrowing or strictures of the URETHRA can be congenital or acquired. It is often observed in males with enlarged PROSTATE glands.

Associated genes (8):
- 5-HT2B (5-hydroxytryptamine (serotonin) receptor 2B): marker via orthology, IEA based on Htr2a (Rno)
- Cyp312a1 (Cytochrome P450 312a1): implicated via orthology, IEA based on CYP19A1 (Hsa)
- Cyp4ad1 (Cytochrome P450 4ad1): implicated via orthology, IEA based on CYP19A1 (Hsa)
- Dop1R2 (Dopamine 1-like receptor 2): implicated via orthology, IEA based on Adra1a (Rno)
- key (kenny): marker via orthology, IEA based on Optn (Rno)
- Nos (Nitric oxide synthase): marker via orthology, IEA based on Nos3 (Rno)
- sima (similar): marker via orthology, IEA based on Hif1a (Rno)
- Sod2 (Superoxide dismutase 2 (Mn)): marker via orthology, IEA based on Sod2 (Rno)

Identifier: DOID:13948
Synonyms: Bladder Outlet Obstruction; obstruction of bladder neck or vesicourethral orifice; urinary bladder neck obstruction
Parent terms: is a urethral obstruction; is a bladder disease; is a urinary tract obstruction
